Gene set: Neurofibrosarcoma
Species: Homo sapiens
Database: Enrichr library Rare Diseases AutoRIF Gene Lists
Set type: genes associated with a disease
Resource: https://amp.pharm.mssm.edu/geneshot/

Genes (60):
- ALK (ALK receptor tyrosine kinase)
- APOB (apolipoprotein B)
- APOE (apolipoprotein E)
- C3 (complement C3)
- C9 (complement C9)
- CASP8 (caspase 8)
- CCS (copper chaperone for superoxide dismutase)
- CD34 (CD34 molecule)
- CD5 (CD5 molecule)
- CD68 (CD68 molecule)
- CDC42 (cell division cycle 42)
- CEACAM5 (CEA cell adhesion molecule 5)
- CHRNB1 (cholinergic receptor nicotinic beta 1 subunit)
- COIL (coilin)
- EGFR (epidermal growth factor receptor)
- ERBB3 (erb-b2 receptor tyrosine kinase 3)
- ERG (ETS transcription factor ERG)
- ETV1 (ETS variant transcription factor 1)
- FES (FES proto-oncogene, tyrosine kinase)
- FEV (FEV transcription factor, ETS family member)
- FGF2 (fibroblast growth factor 2)
- FGR (FGR proto-oncogene, Src family tyrosine kinase)
- FOS (Fos proto-oncogene, AP-1 transcription factor subunit)
- GAA (alpha glucosidase)
- GAN (gigaxonin)
- GCA (grancalcin)
- GCG (glucagon)
- GDA (guanine deaminase)
- GSTP1 (glutathione S-transferase pi 1)
- HAL (histidine ammonia-lyase)
- HBM (hemoglobin subunit mu)
- IAPP (islet amyloid polypeptide)
- INSRR (insulin receptor related receptor)
- KIT (KIT proto-oncogene, receptor tyrosine kinase)
- KY (kyphoscoliosis peptidase)
- LSS (lanosterol synthase)
- MAF (MAF bZIP transcription factor)
- MGMT (O-6-methylguanine-DNA methyltransferase)
- MOS (MOS proto-oncogene, serine/threonine kinase)
- MXI1 (MAX interactor 1, dimerization protein)
- MYB (MYB proto-oncogene, transcription factor)
- MYC (MYC proto-oncogene, bHLH transcription factor)
- NAPB (NSF attachment protein beta)
- NF1 (neurofibromin 1)
- NF2 (NF2, moesin-ezrin-radixin like (MERLIN) tumor suppressor)
- NME1 (NME/NM23 nucleoside diphosphate kinase 1)
- NSF (N-ethylmaleimide sensitive factor, vesicle fusing ATPase)
- PAK1 (p21 (RAC1) activated kinase 1)
- PDGFB (platelet derived growth factor subunit B)
- PDGFRB (platelet derived growth factor receptor beta)
- POLK (DNA polymerase kappa)
- PRNT (prion locus lncRNA, testis expressed)
- RB1 (RB transcriptional corepressor 1)
- S100P (S100 calcium binding protein P)
- SRC (SRC proto-oncogene, non-receptor tyrosine kinase)
- STS (steroid sulfatase)
- THBS1 (thrombospondin 1)
- TOX (thymocyte selection associated high mobility group box)
- TP53 (tumor protein p53)
- TTPA (alpha tocopherol transfer protein)
